Sall2 (spalt like transcription factor 2)
Mus musculus, RegNetwork

Targets (3):
- Ngfr (nerve growth factor receptor (TNFR superfamily, member 16))
- Sall4 (spalt like transcription factor 4)
- Sox2 (SRY (sex determining region Y)-box 2)
